Organism: Homo sapiens
Source: Enrichr library Rummagene kinases
Set type: gene sets mined from supplementary tables of open-access papers
Resource: https://rummagene.com/

Genes (67):
HLX, CAMP, TLR4, CTSG, E2F3, STAT3, TP73, GLI1, TLR7, CST5, TEAD1, TGM2, JAG2, TEAD4, TREM1, CBX7, IL1B, IL17A, ITGB1, HIF1A, ESR1, IL13, ANLN, SMAD4, BRD4,
RELA, NFKB1, COL18A1, TP53, GAPDH, IL6, CLDN7, OGA, TGFB1, SPP1, SMARCA4, MRTFB, ZEB1, CLOCK, IL1A, GSTO1, WBP2, EHF, FOSL1, HGF, TNF, PDLIM2, YAP1, PRKCD, TEAD2,
CDK19, TEAD3, RARA, EZH2, PGR, STK11, PTGS2, HIC1, HMOX1, IL4, CD36, CIP2A, CBX5, JUN, FOS, NEUROG1, TP63

Gene list: PMC10006233-41467 2023 36824 MOESM5 ESM.xlsx-IPA Trans Upstream Analysis-IPA-Upstream Regulators Of Transcriptome HS-5 Lyn-WT Vs Lyn-KO MAP3K14
Study: PMC10006233
